# microvillus assembly

Organism: Canis lupus familiaris
Source: Gene Ontology annotations
Aspect: biological process
Evidence codes: IEA electronic annotation

Formation of a microvillus, a thin cylindrical membrane-covered projection on the surface of a cell.

Genes annotated directly (2):
- NHERF1 (NHERF family PDZ scaffold protein 1): involved in, IEA
- EZR (ezrin): involved in, IEA

Identifier: GO:0030033
Parent terms: is a microvillus organization; is a plasma membrane bounded cell projection assembly
